Set: PMC9730246-Table 7.xlsx-LPS Val down-Upstream Regulator
Species: Homo sapiens
Database: Enrichr library Rummagene signatures
Study: PMC9730246
Set type: gene sets mined from supplementary tables of open-access papers
Resource: https://rummagene.com/

Labelled down (181):
SIX2, FERMT3, H1-6, NNMT, GPBP1, RARA, CDK1, USP15, FOXM1, NFYB, MASTL, PTGER2, RPL5, RPL23, SMARCC1, AURKA, CCND1, EWSR1, PDK1, AGT, MAGEA9, MAGEA9B, IL2RG, MYOD1, CALCR,
TRIM39, ZMAT3, CCNG1, DCAF1, AREG, PIM1, MAGEA10, COPS7A, SNCB, CKAP2L, RPL24, FOXO3, PAIP2, CCND3, TAGLN, TTC5, SPRR2E, SPRR2D, LDLR, SYN1, SVIL, DAPK2, PSMD10, E2F1, RABL6,
SNX6, CEL, XPO1, PAX7, ADNP, MAGEA8, NDN, YY1AP1, DDIAS, STUB1, PCBP4, SDC2, COPS7B, IFNGR1, CYP24A1, CCNB1, NUMB, TBX21, ZBTB17, MAGEA11, FANCC, RPS25, MYBL2, CCNT1, THOC5,
SRSF3, MDC1, SPRR2A, PCLAF, NACC1, CSF2, CX3CR1, MUC13, POLR3G, GTSE1, MOS, WEE1, NR1H3, RASSF6, RPS27L, BCOR, MAGEA4, CNOT7, ARHGEF7, DNMT1, CLCA2, TCF3, HNF4A, TP73, RAD23A,
COPS6, COPS5, CD8A, TOM1L1, RBL1, HOXA9, RCHY1, BCLAF1, APH1B, TP53BP1, TASP1, SPRR2F, HSP90AA1, CKS1B, CDC7, THG1L, RITA1, TBX2, PTPRC, AURKB, SYN2, SMYD3, MELK, NLRP3, EP400,
RECK, GON4L, USP2, SPRR2B, MAGEA3, DNMT3B, E2F4, MTBP, RPS27, NOL3, UBE4B, CNOT6, TAL1, DDX20, TOX, CNOT8, E2F2, CBX7, PARN, NINJ1, TOP3A, RPL7A, REV3L, FZD4, HSP90AA4P,
CIB1, LCK, CDKN2AIP, PTPN2, POLDIP2, CDC25B, DICER1, DACH2, HSPB1, CDK4, NRAS, SMOC2, RBL2, MAGEA6, RPS7, CDKN2A, VNN1, MVK, CAST, ID3, CEBPB, SNCAIP, NSA2, GRID2, KCNA1,
BRAT1, SPRR2G, SIRT1, S100A6, COPS3, TCF7
